Organism: Rattus norvegicus
Source: Rat Genome Database disease ontology annotations
Evidence codes: ISO sequence orthology

Genes annotated directly (1):
- Slco2a1 (solute carrier organic anion transporter family, member 2a1): ISO from OMIM; ISO from ClinVar PMID:25741868

Disease: Primary Hypertrophic Osteoarthropathy, Autosomal Dominant
Identifier: DOID:9007281
Synonyms: autosomal dominant pachydermoperiostoses; autosomal dominant pachydermoperiostosis; PHOAD; primary hypertrophic osteoarthropathy, autosomal dominant
Parent terms: is a primary hypertrophic osteoarthropathy
